Prominent deltoid tuberosities
Homo sapiens, Human Phenotype Ontology gene annotations

Identifier: HP:0003890
Parent terms: is a Abnormal deltoid tuberosity morphology

Genes with this phenotype in their diseases (1):
- PRKG2 (protein kinase cGMP-dependent 2): acromesomelic dysplasia 4 (OMIM:619636, 1/2)
